endoplasmic reticulum to Golgi vesicle-mediated transport
Candidozyma auris, Gene Ontology annotations

The directed movement of substances from the endoplasmic reticulum (ER) to the Golgi, mediated by COP II vesicles. Small COP II coated vesicles form from the ER and then fuse directly with the cis-Golgi. Larger structures are transported along microtubules to the cis-Golgi.

Identifier: GO:0006888
Synonyms: anterograde (ER to Golgi) transport; anterograde transport, endoplasmic reticulum to Golgi; anterograde transport, ER to Golgi; anterograde vesicle-mediated transport, endoplasmic reticulum to Golgi; anterograde vesicle-mediated transport, ER to Golgi; endoplasmic reticulum to Golgi transport
Parent terms: is a intracellular transport; is a Golgi vesicle transport
Child terms with annotated genes: COPII-coated vesicle budding (1)
Aspect: biological process
Evidence codes: IEA electronic annotation

Genes annotated directly: acts upstream of or within, IEA (20):
CJI97_003628, CJI97_004720, B9J08_004731, CJI97_004340, B9J08_004337, B9J08_000206, B9J08_004277, B9J08_003555, B9J08_003396, B9J08_003570, CJI97_001286, CJI97_001657, CJI97_000209, B9J08_002010, B9J08_001653, B9J08_005095, CJI97_004898, CJI97_000959, B9J08_004554, CJI97_002205
